Disease: craniofrontonasal syndrome
Species: Drosophila melanogaster
Database: Alliance of Genome Resources disease annotations
Description: A syndrome that has material basis in mutation in the EFNB1 gene on chromosome Xq13 and is characterized in hemizygous males by hypertelorism and with greater severity in females by frontonasal dysplasia, craniofacial asymmetry, craniosynostosis, bifid nasal tip, grooved nails, wiry hair, and abnormalities of the thoracic skeleton.
Identifier: DOID:14737
Synonyms: CFND; CFNS; craniofrontonasal dysostosis; craniofrontonasal dysplasia; EFNB1-related condition
Parent terms: is a X-linked dominant disease; is a syndrome; is a Craniofacial Abnormalities
Evidence codes: IEA electronic annotation

Associated genes (1):
- Ephrin (ephrin): implicated via orthology, IEA based on EFNB1 (Hsa), Efnb1 (Mmu)
